# Hematopoietic cell, Prostate

Organism: Mus musculus
Source: CellMarker 2.0
Tissue: Prostate
Condition: normal

Marker genes (2):
- Ly76 (lymphocyte antigen 76): experiment (PMID 17185413)
- Ptprc (protein tyrosine phosphatase receptor type C): experiment (PMID 17185413)

Cell Ontology: CL:0000988
Papers: Isolation and functional characterization of murine prostate stem cells. Proceedings of the National Academy of Sciences of the United States of America 2006 (PMID 17185413)
